# (S)-Rolipram

Organism: Homo sapiens
Source: Probes & Drugs

Targets (5):
- VEGFA (vascular endothelial growth factor A): cellular pActivity 9.18
- PDE4B (phosphodiesterase 4B): biochemical pActivity 5.88
- PDE4A (phosphodiesterase 4A): biochemical pActivity 5.88
- PDE4D (phosphodiesterase 4D): biochemical pActivity 5.88
- PDE4C (phosphodiesterase 4C): biochemical pActivity 5.88
